mantle zone of DgSe
Mus musculus (genes given as human orthologs), Harmonizome dataset Allen Brain Atlas Adult Mouse Brain Tissue Gene Expression Profiles

Set type: tissue
Association: gene-tissue associations by differential expression of gene across tissues
Measurement: gene expression by in situ hybridization

High expression (504):
NGFR, CREB1, PCDHAC1, LPAR5, GBX1, ANGPTL7, SPAG11B, ODF1, RAB4B, ELFN1, RAB3B, CHEK1, GNRH1, LRRC38, MZF1, SHOC1, CSRNP3, SPINK1, SELENOO, SGCD, FAM174C, BMX, NPHS2, SCN3A, NTRK1,
ICAM1, HTR1A, INSRR, ACO1, LANCL3, TMEM65, CACNA2D2, FUT7, C12orf60, OR51F2, LHX6, PRKN, ZSCAN20, MZT1, TMC7, ENY2, OR2V2, OR51I2, CFAP20DC, VPS51, LEO1, ZFR2, PGC, PHYH, GRK1,
SLC4A3, ZSWIM2, PLCE1, SNX33, ZCRB1, DOCK5, ACSM5, ALDH4A1, CPB1, SEMA3C, LINS1, TYMS, UVSSA, SYT4, C1QTNF3, INSYN2A, KCTD20, MDC1, MAPT, EXOC3, AMIGO1, PILRA, SLC32A1, GPR65, YTHDC1,
ATP11B, AICDA, C1orf146, XRN2, ACADVL, DERL2, FAHD1, KISS1R, OVGP1, PGLS, RAB44, LRRC55, GUSB, C6orf15, CAPN7, ZNF658, NUP205, ICA1L, PTPRH, IL4I1, UNC45A, MYD88, MCM8, PPT1, MBD5,
VPS28, RANBP6, SLITRK4, CD72, ABCC6, PFN3, GLT6D1, C1orf54, TIFA, NFRKB, TMPO, GDPD3, VAV1, XIRP1, ALCAM, C17orf75, HPDL, NFATC3, REST, RXFP3, CBX7, ARHGEF15, CTRL, RBBP6, UPB1,
DNAJC17, SLC2A9, LSM1, WSB1, ARHGAP4, CYP24A1, CLIP2, ZFYVE26, RASSF8, ARHGAP30, DLL4, ASCL1, MID2, LPAR3, SAR1A, GALNTL6, BIRC3, UQCRC1, C3orf18, CASP4, MEST, CDH8, PABPN1, NXPE2, C10orf90,
ETNPPL, LRRD1, PARP8, OSBPL9, P3H3, MCHR1, MESP1, TRPC7, HHAT, POLQ, PGLYRP3, ANKRD13D, ISOC1, TP53BP1, ADGRG7, PDIK1L, POLK, STAB1, TRAT1, MALSU1, ISG20, CNNM3, GRTP1, TCF3, ZBTB14,
LRTM1, RSPO4, LYPD6, DISC1, CD300LD, PPARGC1A, GTSF1L, PRPF40B, NIPSNAP2, DSCAM, LBX1, CTNS, SLC22A2, IDH2, ZBTB41, CNGA4, OR52B4, DHRS13, SP4, ETFB, IGBP1, REG1A, PIERCE2, MRGPRG, FGFBP1,
ACOXL, PIGV, TSPAN10, ENTPD8, KLK3, ALDH3A1, ITGAM, SATB1, IPO9, EPHX2, PUS10, TBCE, WDR33, ADAMTS16, BACE2, SMC2, RAB33B, USP37, NRSN2, AGRP, URGCP, FGF23, CNN1, IL33R, GDF15,
MYO1H, SLC6A1, RFXANK, THBS2, CLPB, MON1B, ARRDC3, VKORC1L1, RIMKLB, HOXD10, TDRD7, AP5S1, TARBP2, EPS8L2, GC, ORC5, C14orf180, LMBR1, SLC5A7, NRP2, NANOS2, BTNL2, UNC79, MRGPRE, KRT7,
CTDP1, IRF7, SERPINA10, ZFP90, MTARC1, PRKCSH, PREX2, CLN3, SPCS2, TACR3, MYOF, PTGS1, NDUFB9, NGB, DUSP10, ADCK1, ERMAP, CNTN1, CHAT, CDC20, CAV3, MRPS11, CYP21A2, RALYL, GAD2,
CEP55, ZNF770, HTR4, ATG4A, PGGT1B, ART5, RNF215, AGBL3, CNGB3, XPO1, FSTL5, GPR149, ZDHHC17, SACK1B, ERP44, RFTN1, ZFP3, LOC728392, ZNF394, KCNK16, CNGA2, PTPRS, SLC17A9, EVPL, NOS2,
GSX1, COL11A2, ALOXE3, GNL3L, ADAP2, ABHD15, NUDT14, SFR1, UCKL1, TP73, ADAMTS10, PTP4A3, VPREB3, IL17B, SUCNR1, PRAP1, TRAM1L1, SSMEM1, ADAMTS12, CCAR1, FGF14, ELMOD3, GPR176, TACR1, NTAQ1,
ANKMY2, IL1B, MUSTN1, CENPM, HESX1, LAMC3, PTGR2, SULF2, FHL5, BAHCC1, NEURL2, SLC35G2, FGF2, TRAPPC2L, OMD, ABCB10, CCER1, KLK9, CNR1, ETV4, IDUA, GTF3C2, AVPR1A, SERPINI2, LCN2,
HOOK2, NPRL3, PIGM, CD44, KCTD10, SETD5, OR1I1, ZNF804A, NPHP3, RECQL4, PLB1, SPACA3, ALDH16A1, ESR1, RALA, TIAL1, KCND3, TRPC5, POLR2D, AK2, SEM1, ANGPTL3, ZBED5, SNAPC3, P3H1,
PISD, GPR88, SLF1, AGBL2, CPLANE2, SDHA, SFXN2, IVD, MRPL50, BLOC1S2, CASTOR1, CERT1, STARD4, TAS2R42, LYPD8, ITPK1, IFT52, ANKRD39, DYNC1LI1, LGSN, CIB2, TM4SF20, SPAM1, PPEF2, LRRC72,
MARCHF7, GPRIN3, DACH2, INTS8, SRSF3, PDGFRA, KDM5A, OR52B2, UTS2, SSU72, MPPED2, KLHL5, ASB15, ATRAID, TGDS, CSPP1, C1D, NPEPPS, NDUFC1, AASDHPPT, DNAAF5, TRA2B, EPX, KLHL36, CXCL10,
P2RY10, AGPAT1, MN1, MAFK, RAB9A, MSGN1, ITGB1, ITIH2, RPL10, AQP3, IGSF5, TRPM7, LAD1, USP11, SOS2, MTNAP1, DKK2, C21orf91, VPS4B, POSTN, HACL2, SLC10A4, TMEM253, CLTRN, ANKRD65,
PATL2, RAB21, SH3KBP1, VWA5A, MAGI3, KIF3A, RNASE9, B3GALT1, GUF1, CASD1, TAS2R40, KLHL21, KLHDC8B, SSBP2, GABRA3, ITGA11, C5, SRFBP1, ACER3, HJV, LIPN, CCL19, CLEC12A, TTC12, NAV1,
ATG9B, IFNLR1, MC4R, SVBP, LRRC40, UBE4A, CDC25A, MAPK7, COL18A1, ZMYND15, ANKRD27, CBR4, CREBRF, GOLGA7, BHLHA15, ANAPC13, CDK5, CD300E, AKAP8L, BET1, MRPS9, PLAC1, TAFAZZIN, MAGEH1, PDE3A,
CCDC70, RBM4B, ZDHHC11, EPM2AIP1

Low expression (807):
CCDC33, DAPL1, FAM78A, PLEKHO1, ACOX2, PARP16, NUDT12, MRPL55, DTX2, HPS6, SCEL, IFI35, SARM1, LRG1, TANGO6, STEAP4, PHF21A, TAB3, SPDYA, WDR70, WARS2, STAT5A, H2BC18, CEP85, COMMD9,
HOXD1, KIF6, ITIH4, IQUB, TOMM22, EPG5, MAPKAPK3, FBXL9P, GATAD2A, DSN1, MON1A, SPOUT1, FNIP2, FAM89A, MRPL53, KCNJ1, CFAP276, TCF19, MTERF1, VSIG1, ZNF638, AHDC1, FBLN5, SERTAD3, C2CD3,
NOX3, ITGB6, MRPL52, FOXR2, SGO1, DDX20, CXCR6, DHX37, MYO7A, TMEM62, ATP2A3, MTUS1, F5, BFSP2, SKIC2, SLC3A2, DSP, GTF2A1L, INSM2, CRIPT, TBX22, SVIL, NIM1K, USPL1, ZNF526,
GNB5, DNAJB14, CRPPA, GCDH, BRAP, TUT4, ABTB2, DTX3L, LSG1, ZCCHC2, CD70, C1QL4, ADIPOR1, NPNT, INSR, ADGRF3, WDR89, SERINC2, FAAP24, UBE2B, TBP, STAT4, TSPAN12, ZKSCAN3, IL1R1,
RAP1GAP2, TMEM208, LDHC, SSNA1, YRDC, GLRA4, MICU1, TUFT1, LUZP2, URB2, SLFN12L, PHOSPHO1, LIN54, MYBPHL, ZNF322, LKAAEAR1, PRRG1, LCORL, HDDC2, NSRP1, THNSL1, MLYCD, CAPN3, CIPC, PDCD2,
ITPKC, SLC11A1, CEP57, BORCS8, GTPBP10, ADORA1, AGMAT, PRKAA1, PSMD11, MYORG, TEX30, TNKS2, PLA2G4D, WNT10B, ZNF18, TLX3, MFSD8, DDX49, PLA2G2E, SCNN1B, IFNB1, ANKRD9, OSGIN2, C10orf71, ZNF354C,
RBMX, ARAP1, RHOJ, TCAP, OTUD7B, SLC29A2, CLDN18, MICAL2, UBA3, PLA2G5, DAPK3, HUS1B, CSNK1D, FMC1, ANAPC11, RPA3, ALKBH2, HYCC2, RCOR1, AGPS, CCDC110, NUP155, ADAMTS17, HOXC5, MUTYH,
TNFSF12, TTI2, TPX2, TEPSIN, MFAP4, POFUT1, ZC3HAV1, DDX56, CCDC14, FCGBP, LARP6, AFF1, UBA1, DCP2, RXRB, TNNT2, SNF8, SLC7A8, FGD4, UBE2R2, PCP2, INHBB, UPP2, FIBIN, DPP7,
PRSS38, GIMAP1-GIMAP5, BCL2L13, YBX3, POLA2, TUBB1, TMEM217, KCTD18, NMNAT1, COLGALT2, UGT1A4, TRMO, ZBTB43, VGLL4, SMPX, UBE2D2, PLAA, RASL11B, EXTL2, SAMD15, TRIM72, RBFA, RHOU, C1QTNF12, TEX38,
LATS1, IL10RA, IL12B, SPATA33, SALL2, NR6A1, SLC30A3, BHLHA9, FSAF1, CARS1, PSRC1, POU4F2, ZNF277, ZNF326, CALU, CKMT2, AMER1, MRGPRF, SACK1F, SLC16A1, UGGT1, SFTPD, RWDD4, DCAF6, GANC,
DAB2, TMEM177, SLC35G1, NXPE3, TIPRL, PSMD7, ARHGAP9, DPCD, SVOPL, PPP2R3C, FOXN2, CSRP3, G2E3, KLB, CCDC134, RGP1, ORC6, CYS1, DMRT1, TTLL11, RNF217, SYNRG, TREML2, TREH, TXNL4B,
PSMB3, PEAK1, TOPBP1, RNF112, P2RX5, MRPS24, ACSM3, HOXD3, CETN1, SLC16A12, ALOX5, RPGRIP1L, ITGA7, AK9, NANOG, NIBAN2, TMEM43, ACAP1, F2RL3, PI15, FERMT3, MME, THAP12, RNF212, YPEL5,
SOCS4, NPM2, LYSET, SLC25A22, ABCB6, CDV3, AIMP1, C15orf61, MBD1, CHMP3, ODF4, PIBF1, DHDH, TTC9C, NSUN4, DIRAS2, GDF7, MGST3, UBE2G1, ZNF112, TELO2, TXNL4A, TLN2, MAGEA10, SDSL,
METRNL, KLHL30, FOXD2, RP1, LOC728637, VPS37B, TMC5, AMMECR1L, GLIPR2, EFR3A, AQP11, NPVF, POLR1B, TRAF3, HMBOX1, FDXR, FMR1, ECM1, PSD4, PRR14L, TBX19, HTR2B, ELOA, PSTPIP1, P2RX4,
TAPT1, SEC23IP, GLRX3, TRNAU1AP, CLVS2, DMGDH, IPPK, MUCL3, FBXW9, RBM41, ZNF507, CLIC3, RARRES1, CCDC43, FITM2, MRM1, TAS1R2, ARHGAP44, INVS, PSMF1, RFX7, RABGAP1L, AKT1S1, TCF23, PRDM15,
SAE1, AIRIM, LYST, DHPS, C3orf62, NR2F1, CDNF, PTPRU, FKRP, STOML2, GRB7, ZNF48, CCDC102A, ITGAX, TDRD9, GDF2, XK, TMEM102, ASAP2, CLEC12B, LARP7, TRIM54, ACBD7, SECISBP2, SEPTIN1,
MRPL11, PC, YTHDF1, TMEM230, RAD54L2, TRIAP1, SEPTIN9, F13B, PELP1, DOCK7, ACR, LRFN4, SYTL1, MFAP5, PRX, OFD1, COQ10A, FUT2, FOXF1, APAF1, DAZAP2, CDC42BPB, CNTF, SP1, MED18,
DDX54, ITIH1, GAS2, CCDC191, PNPLA3, ZIK1, NKAPL, TYK2, KYAT1, FCRL1, CNDP2, TRAPPC1, ICA1, FKBP8, PSCA, CIMIP2B, ZBTB4, ADCY9, CHCT1, ITGA1, NKAP, IFT20, DELE1, BPIFB1, HNRNPA2B1,
NECAB3, SLC37A2, PIGG, FHIP1A, ZBTB26, ELP4, HDAC4, LETM1, ANKRD29, CELSR2, MCM9, USP35, LYAR, TLR5, SEC14L3, PPP4R3B, FEZF2, RAD1, R3HCC1L, DGLUCY, NSMF, GARRE1, ZNF704, POLR2J, SPPL2C,
C1QBP, COASY, SNPH, TFIP11, GNPDA1, CRISP1, CPAP, GTPBP3, IKZF5, NOL9, TOMM34, PFKFB1, CTDNEP1, EME1, NOTCH1, MAPKAPK2, SKIC3, CKB, LIG3, PRXL2C, FBXW5, HEYL, B3GALNT2, YOD1, KRT80,
SPIRE2, ATP6V1F, SAMD10, WDR7, SACK1E, UBAP1, SLA2, TFAP2C, BLZF1, ZNF382, CYB561, TUT7, TBC1D22A, AGAP1, NCF4, NAALAD2, TMEM170A, EIF4E, NABP1, FBXO41, MED20, TRIM14, REL, TBL1XR1, POLR1E,
CCDC17, SMYD4, SLC38A11, CBX4, CCNE1, POU4F1, C5orf15, TEX2, ABHD14A, ASB1, TAF7L, PLCZ1, ASIC5, GREB1, TAF3, SUSD1, STAP1, LOC100132146, CAD, DNA2, RPGRIP1, TMEM231, SACK1G, HSPB6, ABCB8,
ANKLE2, MPV17, NOBOX, ABCD2, DKC1, SCX, SCIN, TEP1, CBY2, TTLL7, MPHOSPH8, ZFP37, PTK6, TXK, DLC1, ZFP28, CRTAM, TFDP2, POLR2H, YTHDC2, HPS3, PRSS36, ZDHHC8, TRIM33, HECW2,
BUD23, EXPH5, ZNF513, DESI2, MRPL17, CDR2, CTR9, TCF15, SEPTIN2, HEATR3, TMEM61, GNG3, NREP, FAABTP, KIF20A, VNN1, STAG1, FOXP3, SORD, TMEM154, CRLF1, DHX34, SEC23A, PEX10, GPBAR1,
DUSP28, IGFBP2, CPD, PATL1, NAXE, PMS2, GATAD2B, WDR44, BRIX1, ING1, TRMT13, CRBN, CCDC9B, LOC390937, LOC100129520, TUSC1, CITED2, TMEM220, SPC24, ATOH8, KLF7, TBL3, EN1, GALNT9, DNAJC25,
ERCC6L2, SEMA3E, ZNF319, MAPK14, UCP3, OSBP, SLC1A2, SCAMP2, ELK3, MREG, MAD2L2, BRI3, PAX2, LARP4B, PDGFB, PABPC5, TMEM106A, UNC50, TMEM263, ZC3H7B, POLR3G, CCNI, ROR1, C1QTNF5, IPMK,
INTS15, ELOVL4, SAMD11, ZC3HAV1L, RASA3, PDCD11, PXMP4, ITGB3, GPR21, METTL13, TSSK2, PUSL1, IRGQ, TMEM107, VPS13A, PDS5A, PINX1, IKBIP, B4GALT2, SEC16B, ROBO4, SPATA32, GSE1, DHX36, AZGP1,
PLAG1, PSMB9, RBM26, IL9R, JAK2, TAX1BP3, ROMO1, TK1, CYP1A2, KIF1C, LYPLA2, KIF5B, RBP2, PLEKHO2, HS3ST1, SYPL1, LGALSL, SLC25A36, DNAH14, ROR2, ARF4, NAALADL1, TAOK3, NIBAN1, KLHL28,
NKAIN1, ARFRP1, TGM5, MAP3K6, EI24, TNNT3, MAP3K13, NDUFAF2, CD40, RASSF5, PRICKLE3, PCED1A, TMEM139, JHY, AK3, HK3, GLTPD2, OSGEPL1, WDR19, CFAP184, VEPH1, DCLK1, EXTL1, NUP210L, RUNDC1,
SI, WNT9A, USH2A, TGIF2, LRRC41, NEUROD4, PUS7L, NELFB, NUMA1, DLGAP3, CCDC93, SRPRA, EDN3, CCDC174, ZFP36, TMEM98, ARB2A, PRCP, HMX2, IL6R, GFOD1, ITPKB, HMG20B, LEMD3, CNOT11,
LCP2, PARG, RHOV, LRRC34, DCBLD2, STX6, MKNK2, ATP4A, GID8, IRGM, S1PR2, KMT5A, BDP1, DDX51, TASL, WDPCP, MIEF1, RASSF3, PORCN, CDCA3, C16orf86, ISCA2, GLS2, GNAT1, RAD23A,
KLF14, MRPS10, ZBTB18, NUP37, RGS19, ORC1, TRIM17, ZNF280B, UNC119B, SPATA46, XKR7, CEP162, PROS1, CFAP52, BBOF1, IRAK4, HDHD3, EIF1AX, F13A1, RADX, NOTUM, KLHL18, TMEM87A, SLC6A2, NXN,
NLRP6, LRRK1, GPR183, NEUROD1, CCDC73, MYBL2, TMEM184C
